Disease: interstitial lung disease 2
Species: Danio rerio
Database: Alliance of Genome Resources disease annotations
Description: An interstitial lung disease pulmonary fibrosis that is characterized by scarring of the lung and that has material basis in heterozygous mutation in the SFTPA2 gene on chromosome 10q22.
Identifier: DOID:0060971
Synonyms: ILD2
Parent terms: is a autosomal dominant disease; is a interstitial lung disease
Evidence codes: IEA electronic annotation

Associated genes (1):
- muc5d (mucin 5d): implicated via orthology, IEA based on MUC5B (Hsa)
